# ABL2 (ABL proto-oncogene 2, non-receptor tyrosine kinase)

Organism: Homo sapiens
Source: KEA3, ARCHS4.coexp library
Content: genes co-expressed with the kinase across public RNA-seq samples

Co-expressed genes (300):
ACOT9, ADAM17, ADAM28, ADAM9, ADAP2, ADORA3, AFF4, AHNAK, AHR, AKAP13, AMOTL2, ANKLE2, ANXA5, ARHGAP22, ARHGAP24, ARHGAP29, ARHGAP31, ASAP1, ATF3, ATL3, ATP13A3, ATP6V1B2, B3GNT5, BCAR3, BCL2A1,
BEST1, BHLHE41, BTBD19, BTBD7, C1QA, C1QB, C1QC, C3AR1, CAVIN1, CCBE1, CCL2, CCL3, CCL3L1, CCL3L3, CCL4, CCL4L2, CD109, CD163, CD276, CD300C, CD68, CD83, CD84, CD86, CEBPB,
CH25H, CHST3, CHSY1, CLEC7A, CLIC4, CLN8, CREM, CRIM1, CSF1, CSF1R, CSF2RA, CTSB, CTSL, CTTNBP2NL, CXCL16, CXCL8, CYFIP1, DAGLB, DCBLD2, DCSTAMP, DNMBP, DOCK4, DOCK7, DOT1L, DRAM1,
DSE, DUSP6, DUSP8P5, DYNC1H1, EGR2, EGR3, EHD4, ELL2, EMP1, EPG5, ETS2, EVC, EXT1, FCER1G, FCGR1A, FCGR1BP, FCGR1CP, FGD4, FLNA, FMN1, FMNL3, FNDC3B, FNIP2, FOLR2, FOSL1,
FOSL2, FOXK1, FRMD4A, FRMD6, GLDN, GLUD1P3, GNA13, GNB4, GNG12, GPR183, GPR34, GPR84, GPX1, GPX1P1, HAVCR2, HBEGF, HIF1A, HIVEP3, HLA-DMA, HLA-DRB1, HLA-DRB4, ICAM1, IER3, IER5, IFITM10,
IGSF6, IL18, IL1A, IL1B, IL1RAP, IL1RN, IL6ST, INHBA, IRAK2, ITGA3, ITGA5, ITGAV, ITGAX, ITGB1, ITPRIP, ITPRIPL2, JDP2, KDM6B, KIFC3, KIRREL1, KLHL6, KYNU, LACTB, LAMC1, LATS2,
LHFPL2, LILRB4, LONRF3, LPCAT2, LTC4S, LY86, MACF1, MAFB, MAP4K3, MELTF, MERTK, METRNL, MICAL2, MICALL1, MITF, MMP14, MMP19, MS4A4A, MS4A7, MSR1, MYO1E, MYOF, NAB2, NAV3, NCEH1,
NEDD9, NFAT5, NFATC1, NFKBID, NIBAN2, NOTCH2, NPC1, NR4A1, NR4A2, NR4A3, NRIP3, NRP1, NRP2, NT5E, OGFRL1, OLR1, OPA3, OTUD1, P2RX4, P2RX7, PALD1, PALM2AKAP2, PANX1, PDGFB, PEAK1,
PHLDA1, PI4K2A, PLAUR, PLD4, PLEC, PLK3, PLXDC2, PNP, PPARD, PPFIBP1, PTPN1, PTPN14, PTPRE, PURB, PVR, PXDC1, RAB20, RAB7B, RASGEF1B, RASGEF1C, RASSF8, RBMS2, REL, RGS1, RHBDF2,
RNF144B, RPL35AP32, SAMD4A, SAT1, SBF2, SCIN, SERTAD1, SETD7, SFMBT2, SFT2D2, SGK1, SH2B3, SIGLEC8, SLC11A1, SLC15A3, SLC16A10, SLC2A5, SLC7A11, SLCO2B1, SMURF2, SNAPC1, SNX8, SNX9, SOAT1, SOCS6,
SOD2, SPAG9, SPHK1, SPP1, SPRED1, SPRY2, SRGAP2, SSH1, STARD13, STARD8, STX4, SZT2, TAMALIN, TAOK1, TBC1D8, TEAD1, THBD, THBS1, TIPE3, TLR2, TM4SF19, TMEM106A, TMEM119, TMEM255B, TMEM52B,
TMIGD3, TNF, TNFSF18, TNPO1, TNS3, TRAM2, TREM1, TREM2, TRIB1, TRIO, UBASH3B, UBR4, URB1, USP36, USP53, VASH1, VSIG4, WDFY3, WDR91, WTIP, ZC3H12C, ZFYVE26, ZNF697, ZNFX1, ZSWIM6
